Transcription factor: ZNF136 (zinc finger protein 136)
Species: Homo sapiens
Database: ChEA3 tissue library, ovary
Content: genes co-expressed with the factor in samples of this tissue

Co-expressed genes (300):
ZNF440, CDKAL1, CYP20A1, ZNF846, ZNF564, ZNF559, ZNF627, ZNF490, CTD-2192J16.20, ZNF844, ZNF441, CTD-2192J16.17, ZNF700, ZNF823, ZNF709, ZNF561, ZNF426, POC1B, HMGB1P26, RP11-2H8.3, SLC6A4, DNTTIP2, AC005795.1, LDHAL6CP, ZNF836,
PRR13P5, CTC-543D15.1, BSND, IFT54, RP11-297L17.6, ZFP14, ZNF254, ZNF791, PDCD6IPP1, ZNF678, NPM1P19, HTRA4, ALG11, THUMPD1, CTD-2651B20.4, PHB1P8, ZNF681, ZNF626, KCTD9P4, RPL21P17, SUGT1, ZNF738, FRMD1, TRIM69, ZNF32,
ZNF471, SRL, APOL4, ZNF99, ZNF625-ZNF20, ZNF525, ZNF765, TMEM68, RPL7P38, DYNC2LI1, IGFL4, ZNF253, ZNF540, ZNF529, RP11-745H7.1, ETF1P2, DR1, AF111168.1, RO60, GLUD1P2, ZNF506, AC092646.2, RBBP5, AP4S1, ZKSCAN1,
ZNF611, AC012501.3, ZNF558, RP11-146N23.1, RPL7P37, ZNF532, PMS2P10, CFAP144, KRTAP5-7, PLA2G10, BTN3A1, SLX4IP, ST13P15, RP11-262D11.2, ZNF708, ZNF266, UBE2NP1, GPATCH2L, ZNF98, ZNF124, RPL7P32, PEX13, RP11-14J7.7, FGFR1OP2, TMEM212,
ZNF141, RPL21P43, ANXA2P1, PIAS2, RP1-281H8.3, ZNF763, FUT2, ZNF44, RANP7, ZNF443, DCUN1D1, SLC7A14, CFAP53, TOR1AIP1, ARSFP1, SYK, MDM4, CTSL3P, FTLP6, OFD1, WDPCP, RP11-1360M22.10, ZNF430, ZNF491, ERP44,
LUC7L2, RP11-382D8.5, ZNF100, HBP1, ZNF93, RP11-1264N5.1, MRPL42, PCMTD2, KLHL24, RP3-341D10.1, TCTN1, KRT16P4, RP11-325M4.2, RP11-478L17.1, ZNF19, RAD17P1, STK38L, OR7E105P, RP11-334A14.2, CTD-2014N11.1, ZNF14, CARF, MYMK, OR5J1P, UCMA,
RP11-552O4.2, ZNF799, PDXDC2P, ZNF701, ZNF790, RSBN1, VN1R108P, PMPCB, THAP6, KDM7A, PPP4R3B, PAN3, RP11-724O16.1, ZNF726, RAP1AP, ZNF33A, RP11-2J18.1, VNN3P, ABCC9, GPR35, RBM23, SLX9P1, ATP5F1AP10, AP000925.2, SYF2P2,
HSPA8P9, CCT6P4, PNLIPRP1, SWSAP1, ALG5, PTPN6, KLHL28, ODF2L, ZBTB8A, RHBDD1, CLLU1, RP11-90H3.2, SRP68P2, TGIF2, ZNF121, ZNF268, ZNF140, ZNF546, XPNPEP3, ARID4B, ZNF669, ZNF737, ZNF730, LIPT1, PCMTD1,
RPS3AP24, MYO15A, WWP1P1, KANSL1L, ZNF43, ZNF559-ZNF177, KDM3A, ZNF595, TOR1AIP2, KRTCAP3, RP11-159D12.5, SHOC2, ZNF433, ZNF280D, PPP1R9A, RP11-84O12.2, PMS2P9, ZNF528, NUDT10, LRRC37A15P, RP11-548K12.2, N4BP2, ANKS4B, ADD3, USP17L5,
MORC4, PSAT1P1, RAD52, USP17L27, USP17L28, USP17L29, USP17L30, BCL2L14, NIPA2P1, ZNF468, PLEKHA3, FBXL2, RP11-44F14.1, ZNF252P, MR1, ZDHHC13, AC027612.1, RP11-451O13.1, C5orf46, USP17L12, PHC3, YIPF4, TCEAL2, PAIP2B, TMEM106B,
PLA2G4E, ADAMTSL3, CLEC2D, TREML1, PINLYP, AC010980.2, AC115115.4, NCALD, APELA, FSIP2, ALG10B, NCR2, DRC9, ORC4, AC016712.1, OR7E94P, MAGT1, TMEM45A, OR13E1P, RPL23AP21, CTC-539A10.7, SCAI, ZNF606, PTMAP3, CAPZA2,
CTD-3105H18.18, CLN5, ZNF570, CLRN3, RP11-363H12.1, HNMT, SLC30A6, RP11-536C10.10, STAT2, ZNF557, RPL6P27, AP1B1P1, MSS51, ZNF682, NPM1P27, STMND1, EIF4A2, PTGES3P4, RP11-576C12.1, SLC30A4, ZNF527, SPATA17, KCNE3, LIN7C, VIRMA
